Organism: Homo sapiens
Source: Harmonizome dataset ESCAPE Omics Signatures of Genes and Proteins for Stem Cells
Set type: PubMedID
Association: gene-PubMedID associations by PubMedID of publication reporting gene signature
Measurement: association by data aggregation

Positive association (69):
- MRAS (muscle RAS oncogene homolog)
- MSC (musculin)
- NTN1 (netrin 1)
- IL1RN (interleukin 1 receptor antagonist)
- BBS2 (Bardet-Biedl syndrome 2)
- SACK1H (scaffolding CK1 anchoring protein H)
- HTRA1 (HtrA serine peptidase 1)
- BCAM (basal cell adhesion molecule (Lutheran blood group))
- ENO3 (enolase 3)
- APOBEC2 (apolipoprotein B mRNA editing enzyme catalytic subunit 2)
- PERP (p53 apoptosis effector related to PMP22)
- HMCES (5-hydroxymethylcytosine binding, ES cell specific)
- GPX2 (glutathione peroxidase 2)
- EMP1 (epithelial membrane protein 1)
- EPHA2 (EPH receptor A2)
- GNA14 (G protein subunit alpha 14)
- MPZL2 (myelin protein zero like 2)
- NEDD4L (NEDD4 like E3 ubiquitin protein ligase)
- CELF4 (CUGBP Elav-like family member 4)
- POLE3 (DNA polymerase epsilon 3, accessory subunit)
- PLET1 (placenta expressed transcript 1)
- CTH (cystathionine gamma-lyase)
- PURA (purine rich element binding protein A)
- NR0B1 (nuclear receptor subfamily 0 group B member 1)
- SIRT4 (sirtuin 4)
- SP5 (Sp5 transcription factor)
- LAMC2 (laminin subunit gamma 2)
- CXCL16 (C-X-C motif chemokine ligand 16)
- GJB5 (gap junction protein beta 5)
- GJB3 (gap junction protein beta 3)
- LTBP4 (latent transforming growth factor beta binding protein 4)
- CD9 (CD9 molecule)
- HOPX (HOP homeobox)
- LAMB3 (laminin subunit beta 3)
- EPOP (elongin BC and polycomb repressive complex 2 associated protein)
- RNASE4 (ribonuclease A family member 4)
- DGKA (diacylglycerol kinase alpha)
- TGM1 (transglutaminase 1)
- GALNT3 (polypeptide N-acetylgalactosaminyltransferase 3)
- TCL1A (TCL1 family AKT coactivator A)
- FGF17 (fibroblast growth factor 17)
- FAM13C (family with sequence similarity 13 member C)
- NGFR (nerve growth factor receptor)
- SLC6A8 (solute carrier family 6 member 8)
- KRT17 (keratin 17)
- AP1M2 (adaptor related protein complex 1 subunit mu 2)
- SLC44A1 (solute carrier family 44 member 1)
- F5 (coagulation factor V)
- EFEMP1 (EGF-like fibulin extracellular matrix protein 1)
- HBE1 (hemoglobin subunit epsilon 1)
- GRTP1 (growth hormone regulated TBC protein 1)
- DSG2 (desmoglein 2)
- IGFBP3 (insulin like growth factor binding protein 3)
- LAPTM5 (lysosomal protein transmembrane 5)
- KLK3 (kallikrein related peptidase 3)
- ASS1 (argininosuccinate synthase 1)
- KLF5 (KLF transcription factor 5)
- EHMT2 (euchromatic histone lysine methyltransferase 2)
- BMP4 (bone morphogenetic protein 4)
- SFN (stratifin)
- ABCA1 (ATP binding cassette subfamily A member 1)
- CLMB (calcimembrin)
- TRIM2 (tripartite motif containing 2)
- NF2 (NF2, moesin-ezrin-radixin like (MERLIN) tumor suppressor)
- CYP2S1 (cytochrome P450 family 2 subfamily S member 1)
- HCK (HCK proto-oncogene, Src family tyrosine kinase)
- DEPTOR (DEP domain containing MTOR interacting protein)
- NIBAN1 (niban apoptosis regulator 1)
- ADORA1 (adenosine A1 receptor)

Negative association (194):
NFIL3, TNFAIP6, CXCL12, FBN2, CSN3, ANKRD1, TPM1, PITX2, NDN, MYO1B, SOX4, CXCL11, JAK2, GRB10, DDC, COTL1, LIX1, HES6, ITGA7, ANXA5, SLIT2, NEUROD1, COL5A1, DKK1, SH3BGRL,
EI24, TGFB1I1, CDH2, IER5, COL1A2, GAL, KDR, KIF5C, THBS1, WT1, INSM1, CAP2, NRIP1, TPBG, FOXA1, IGFBP7, CDK5R2, OTX2, IRX3, PLCG2, EDN1, ZYX, CD40, PLAC1, PRDM5,
CDC42EP1, ITGAV, RGS4, MAFF, FADS1, BMP2, ADAM19, OAZ2, MARCKS, ACTA2, HOXA3, IGFBP5, ETS1, FZD2, CCN2, ERRFI1, LRRK1, DLL1, BIN1, YAF2, FEZ2, GAP43, SYTL2, CDKN2B, FBXO32,
ZBTB18, MCAM, PTX3, ATP7A, NOVA1, ACSL4, BTG1, CD200, ARHGEF28, TMEM98, GPC3, VIM, ELK3, STMN4, THBD, GATA2, CCN4, WNT5A, SPOP, GDNF, BTG2, SPTBN1, PAPPA, TNC, TCIM,
TPM2, PROM1, MMP2, EFNB2, FYTTD1, SYT11, SERPINE2, GLIPR1, RASL11B, VCAM1, DNMT3A, FLT1, NRK, ST6GAL1, GADD45G, PCSK2, PTHLH, GPSM1, PRSS23, HSD11B2, HMGA2, MFHAS1, BACH1, FARP1, SLC40A1,
EBF2, PRICKLE1, UGCG, RGS2, CSF1, NXN, DTNA, ETV6, HOXB2, PHC2, CD248, PCDH8, ITPR1, RUNX1, NRP1, RGS16, CYP1B1, CGNL1, SALL2, COL5A2, PLCD1, CALD1, COL1A1, FUS, PMP22,
FADS3, CACNA2D2, EDN2, CNN1, FABP7, CNTF, AUTS2, SH3GL3, CXCL10, CAMKK2, NREP, CCN1, RPL13, TGFBI, CARD19, NHSL1, ZIC2, APBB2, GNB4, CARHSP1, LTBP1, NTS, LRRN1, SERPINE1, F3,
TUBB3, MPDZ, ATF3, PDZRN3, LOC728392, CHD7, ID4, TGFB2, CCNG2, KIF21A, PLEKHG2, PPP3CA, CEMIP2, BCAR1, CNN2, ALCAM, CDH10, PLS3, MMD

Set: mRNA_KLF5_20875108
Study: PMID:20875108
